Organism: Homo sapiens
Source: ChEA3 tissue library, pancreas
Content: genes co-expressed with the factor in samples of this tissue

Co-expressed genes (299):
PPP4R2, MATR3, PNPLA8, CEP85L, LIN7C, DYRK1A, TULP4, ZNF484, PRMT9, MSANTD4, ZNF24, FAM169A, ZZZ3, ZNF776, RLF, R3HCC1L, POLR2M, THAP9, ZNF627, APOH, RBM39, C9orf72, UBE3A, RBM27, EAF1,
SLC71A1, SDE2, ZNF644, HOMER1, ING3, ZNF267, MAP3K4, TRIM23, ZNF451, ZRANB1, MIB1, SP4, ZNF304, EXOC8, RANBP6, HFM1, ASNSD1, GC, SLC30A9, ANKRD13C, ZNF510, ZUP1, MATCAP2, PALS2, MARCHF7,
BTBD8, WTAP, KDM4C, FGFR1OP2, ZNF197, ZBTB10, CEBPZ, ZNF79, PTBP2, ZNF570, TYW2, BCLAF1, KLHL11, HAPSTR1, RLIM, ARHGAP5, ZNF329, COQ10B, ZNF136, RGS22, FBXL5, AZIN1, BAG5, TENT5A, PITHD1,
TMEM170B, TRAPPC13, UBE2W, SMAD5, NOX5, GXYLT1P4, PARG, SMU1, TBK1, ACMSD, HSF2, HBS1L, IFT57, HELQ, SNX13, TAF7, GXYLT1P3, ZNF331, SPATA7, PLEKHF2, ZBTB6, ZDBF2, RNF138, SPOPL, ZSCAN12,
CRY1, SLC25A18P1, SAMD8, RAB33B, ERCC6L2, ZNF491, DNAJB14, RP11-1415C14.4, POLK, MIER3, WDR33, CEP120, SUCO, EIF4B, ZNF227, ZFR, SPAST, DYNLT3, ULK4, ZNF148, METTL14, CCNT1, CRNKL1, MAN1A2, PDE4D,
FNIP1, FASTKD2, HIPK3, VPS4B, ZNF410, GCC1, SNX2, DMXL1, KIAA0232, RGPD8, SP3, PRKAR1A, APPL1, DNAJA2, CSNK1G3, AFTPH, SENP6, FBXL4, UFM1, ABHD17B, SAMTOR, BIRC6, THUMPD3, RFK, RPS3A,
ARHGAP12, SNTG2, TBC1D23, MAP2K4, FAM204A, RP11-26F2.2, WDR47, RO60, PKIA, ELF2, ZNF548, CARNMT1, ISCA1, ZNF350, USP47, MYNN, NRIP1, DHX40, NUP54, ZNF711, ZNF25, CTDSPL2, RAB39A, PRPF39, RNF14,
CAND1, SMAD4, FAM76B, BRAP, RIMBP3C, MRFAP1L1, ZFAND4, CEP97, FBXW7, MINDY3, IQUB, TRAPPC8, WAPL, MYLIP, AGGF1, BLTP3B, CDC5L, BTBD3, ZNF418, CDC42, KLHL15, ZNF624, ZNF460, IPMK, DNAJC27,
ZNF502, PIKFYVE, DOP1A, EIF4A3P1, ATP5MC1P1, TBCEL, ATF2, PANK3, NBAS, RBBP4P2, STX12, ZNF14, GTF2B, OBI1, SOCS4, NAA30, IMPA1, SMARCA5, EVI5, BZW1P2, RPRD1A, FBXO30, ZNF615, EPB41L5, RSBN1,
SETX, ZNF564, CAPZA2, ZNF57, BRWD1, ZNF845, TIGD4, SHLD3, RC3H2, RAB21, BZW1, RNGTT, CCDC178, HERC1, CYLD, ZDHHC17, USP38, VMA21, ZNF441, KLHL28, CDYL, TCP11X2, ZNF699, SNIP1, RAB2A,
CGRRF1, ZIK1, SCG5, GZF1, ZNF468, ETAA1, F10, ZNF658B, LCA5, POLI, RANBP2, SOCS6, ZNF134, RAPGEF6, ZNF805, TTC21B, MGA, POLR2B, DDX24, SELENOI, VCPIP1, PNRC2, ZNF658, GNAI3, MCPH1,
CDKL4, ZYG11B, DNTTIP2, NUP58, OMA1, DNAH14, STAT4, OPA1, DYNC1LI1, TMEM232, IFRD1, BICD1P1, ZNF543, TOPORS, USP16, BBS9, DHX29, TMEM38B, FIP1L1, CCNC, ZNF525, HSPA13, GARIN4, CTD-2666L21.1

Transcription factor: GPBP1 (GC-rich promoter binding protein 1)
